Set: Top 500 down genes for SARS-CoV-2 infection in Rhesus macaques at Group 2 dose in Bronchoalveolar Lavage at 7 DPI from GSE156701
Species: Homo sapiens
Database: Enrichr library COVID-19 Related Gene Sets 2021
Study: GSE156701
Set type: gene sets from coronavirus studies: infection signatures, host interactors and screen hits
Resource: https://maayanlab.cloud/covid19/

Genes (417):
ABCA5 ACADL ACSF2 ACVR2B ACYP1 AGR3 AGT AHSP AIG1 AK7 AK9 AKAP9 ALDH3B2 ALMS1 AMIGO2 ANK3 ANKRD18A ANKRD26 ANKRD37 ANO3 ANP32A ANTXR1 APOC2 AQP3 AR
ARHGEF16 ARHGEF26 ARHGEF38 ARHGEF9 ARL13B ARL3 ARMC2 AVP AWAT2 B4GALNT3 BAD BAIAP2L1 BAZ2B BCO2 BDKRB2 BDNF BEST2 BEST4 BEX5 BFSP1 BIRC7 BMPR1B BMX BTC C4BPB
CA11 CACNA2D3 CAP2 CAPN9 CAPS CATSPER3 CBLN4 CBR3 CBY3 CCDC122 CCDC125 CCDC146 CCDC148 CCDC160 CCDC170 CCDC178 CCDC181 CCDC33 CCDC34 CCDC39 CCL15 CCSER1 CD164L2 CD1B CD1E
CDADC1 CDH1 CDH26 CDKL2 CEACAM7 CELF4 CEP112 CEP164 CES1 CETN2 CFAP144 CFAP210 CFAP263 CFAP99 CHCHD5 CHD6 CHRNA10 CIB1 CIB3 CIMIP2B CLDN3 CLEC5A CLIC6 CLIP4 CMTM8
CMYA5 CNFN COX19 COX7A1 CPA3 CRCT1 CRIP1 CRIP2 CRYBG3 CSNK2A2 CSPP1 CSRP2 CST6 CTNNAL1 CXXC4 CYP2F1 CYP4B1 CYYR1 DDRGK1 DEGS2 DLG2 DNAAF19 DNAH1 DNAH11 DNAH12
DNAH2 DNAH5 DNAH7 DNAH9 DNAI1 DNAJB13 DNAL1 DNLZ DPRX DRC11 DRC12 DRC8 DYDC1 DYDC2 DYNC2H1 DYNLRB2 DZANK1 EDNRA EFCAB11 EFCAB6 EFHB EMC4 ENKUR ENPP1 ENPP4
ENTREP1 ERBB4 FABP4 FAIM FAM161A FAM161B FAM171B FAM177A1 FAM184A FAM227B FAM228B FAM47E FAM81B FAM9C FANK1 FBXO15 FBXO16 FCN3 FER1L6 FFAR4 FGF12 FHAD1 FILIP1 FJX1 FMN1
FMO2 FSIP1 FXYD3 GAS2L2 GATA2 GCC2 GCHFR GDPD3 GJB7 GLTPD2 GMNC GP1BB GPD1 GPRASP1 GRK5 GSDMC GSTA1 GSTA3 GSTP1 HAGHL HINT2 HLTF HLX HOXB6 HPD
HSD11B1L IFT54 IFT74 IFT81 IGF1 IGF2BP2 IGFBP5 IL17D INHBB IRX3 IRX5 ISOC2 JAG2 KAZN KCNA1 KCTD1 KCTD15 KIAA0825 KIF1A KIF21A KIF9 LCA5 LCA5L LIMCH1 LIN7B
LRRC24 LRRC43 LRRC66 LRRC71 LRRIQ1 LTBP1 MAB21L1 MACROD1 MAGIX MAK MAP3K19 MAP7 MAPK10 MATN2 MCF2L2 MED11 METRN MNS1 MOK MORN1 MORN2 MORN3 MORN5 MPST MRPS21
MSI2 MT1E MT1F MT1H MUC15 MYLK NAPEPLD NEK10 NEK11 NFIB NHSL3 NINL NKAP NPFF NPHP1 NSUN7 OFD1 OPRL1 OSBPL6 OTUD7B OVOL2 OXT PABPC3 PAMR1 PAPPA2
PAQR5 PAWR PCYT1B PDE4C PDGFA PDZD4 PEX11A PIK3R3 PIR PKIG PKP4 PLEKHG4B PLXNB1 PNLDC1 POLR2I PPDPF PPM1N PPP1R42 PPP4R4 PRDX5 PROC PRSS12 PTGDS PTGS1 PTPRU
PTPRZ1 PTTG1IP QPRT RAB17 RAMP1 RASSF9 RBFOX2 REM2 RETN RGS13 RIIAD1 RNASE2 RNPC3 RP1 RSPH1 RSPH4A RSPH9 S100A13 S100A6 S100A8 SAPCD1 SAT2 SCAND1 SCG5 SCGB1D4
SCGB2A1 SDK1 SEC14L3 SEMA3E SERF2 SERPINI2 SGCB SHANK3 SLC14A2 SLC25A29 SLC47A2 SLC51A SLC6A16 SLFN11 SMIM5 SOD1 SORCS1 SOX2 SOX6 SPA17 SPAG16 SPAG17 SPATA17 SPATA6L SPEF2
SPINK7 SPNS3 SPSB2 ST6GALNAC2 STMND1 STX2 SVIL TCEAL2 TCHP TECR TENM4 TEX9 TFF3 THBS3 TLL2 TM4SF5 TMC1 TMC5 TMEM107 TMEM121 TMEM139 TMEM175 TMEM255B TMEM52 TMEM91
TNN TNNI3 TNXB TOMM7 TOX3 TPGS1 TPPP3 TPRN TRHDE TRIQK TSNAXIP1 TSPAN1 TSPYL2 TTC16 TTC32 TTC36 TTLL9 UBN2 UPF3A UPF3B USP2 USP31 USP46 USP51 VMO1
VNN1 WDR54 WDR93 WFIKKN1 WLS WNT5B ZBED5 ZC2HC1A ZC3H6 ZDHHC11 ZFYVE9 ZMAT1 ZNF229 ZNF428 ZNF607 ZNF688 ZNF749
